Organism: Homo sapiens
Source: Harmonizome dataset COSMIC Cell Line Gene CNV Profiles
Set type: cell line
Association: gene-cell line associations by copy number variation of gene across cell lines
Measurement: copy number variation by microarray

Low copy number (8):
- KIR2DS4 (killer cell immunoglobulin like receptor, two Ig domains and short cytoplasmic tail 4 (gene/pseudogene))
- KIR2DL3 (killer cell immunoglobulin like receptor, two Ig domains and long cytoplasmic tail 3)
- KIR2DL1 (killer cell immunoglobulin like receptor, two Ig domains and long cytoplasmic tail 1)
- KIR3DL1 (killer cell immunoglobulin like receptor, three Ig domains and long cytoplasmic tail 1)
- KIR2DL4 (killer cell immunoglobulin like receptor, two Ig domains and long cytoplasmic tail 4)
- MACROD2 (mono-ADP ribosylhydrolase 2)
- MACROD2-AS1 (MACROD2 antisense RNA 1)
- HCG4B (HLA complex group 4B)

Set: CAKI-1
